Gene set: ELAVL4-AS1
Species: Homo sapiens
Database: Enrichr library lncHUB lncRNA Co-Expression
Set type: genes whose expression correlates most with the named gene across public RNA-seq samples
Resource: https://amp.pharm.mssm.edu/lnchub/

Genes (100):
KNG1, ANG, SERPINA10, ST20-MTHFS, SERPINA11, MST1, AKR1D1, ARG1, HSD17B13, PON1, GLYCTK, PXMP2, CYP3A7, F12, ASGR1, AFM, LPA, SERPIND1, MASP2, PON3, CPN2, HAL, SARDH, GC, SLC22A9,
CPB2, F13B, LEAP2, APOH, ITIH1, HAO1, A1CF, CFHR1, CIDEB, AMDHD1, HPX, F7, C6, PROC, SLC26A1, PLG, SERPINF2, SLC17A2, TMPRSS6, PGLYRP2, INHBC, PHYH, F2, SLC22A7, CYP2C18,
GYS2, G6PC1, SLC38A4, ABCG5, HAAO, HSD17B6, ANGPTL3, SLCO1B1, MIP, ACOT12, SLC2A2, SLC10A1, ASGR2, SPRYD4, APOB, PLGLB1, ALB, CYP4A22, MAT1A, KDM8, ITIH4, PKLR, TFR2, CYP2C8, C8B,
SLC22A1, BTD, MTHFS, GLTPD2, FTCD, F9, CFHR4, HGFAC, ADH1A, SERPINA4, UPB1, AGXT, SLC25A20, ABCG8, SLC22A25, PLGLB2, PROZ, SLC38A3, C8A, APOC3, KLKB1, APOA5, GLS2, F11, DAO
